Gene set: metalloendopeptidase activity (GO:0004222)
Species: Caenorhabditis elegans
Database: WormEnrichr library GO Molecular Function 2018
Set type: genes annotated to a Gene Ontology molecular function

Genes (11):
- Y67H2A.7 (Peptidase M3A/M3B catalytic domain-containing protein)
- fce-1 (CAAX prenyl protease 1 homolog)
- mppb-1 (Mitochondrial-processing peptidase subunit beta)
- mppa-1 (Mitochondrial-processing peptidase subunit alpha)
- fce-2 (CAAX prenyl protease 2)
- Y56A3A.2 (Membrane-bound transcription factor site-2 protease)
- nas-37 (Zinc metalloproteinase nas-37)
- spg-7 (AFG3-like protein spg-7)
- ucr-1 (Cytochrome b-c1 complex subunit 1, mitochondrial;Peptidase M16 C-terminal domain-containing protein)
- mig-17 (Metalloprotease mig-17)
- eelo-2 (Peptidase M3A/M3B catalytic domain-containing protein)
